cytoplasmic vesicle membrane
Homo sapiens, Harmonizome dataset COMPARTMENTS Text-mining Protein Localization Evidence Scores

The lipid bilayer surrounding a cytoplasmic vesicle. (Gene Ontology, GO_0030659)

Set type: cellular component
Association: protein-cellular component associations from automated text-mining of biomedical literature
Measurement: association by text-mining

Genes (772):
ARF1, MYO1G, GP2, AKAP13, ARHGAP45, COPE, ACR, HAS1, COPB2, SPAM1, KRT38, RAB3A, HLA-A, CD46, SYP, DBH, CDKN2A, ARF3, RAB3D, RAB1B, SAR1A, ARFGAP2, RAP2B, DNAH8, NSF,
SNAP91, VAPA, SLC18A2, SEC13, ACRV1, ANXA4, ANXA7, COPA, AP2B1, SCG3, KRT37, AP1M2, KRT36, AP2M1, SLC11A1, RAB27A, LAMP1, TYR, SYNPR, SEC24B, ARF4, SYT1, MSH6, STON2, ARFGAP3,
CPE, SYCN, SEC24D, SPACA1, GOLPH3, DECR1, SYN1, DNAJC6, CALM3, CALM1, CALM2, ADM, TYRP1, VAMP3, TF, MLPH, MGAM, RPH3A, HLA-C, SEC24C, ADORA3, ATP12A, ATP4A, COPB1, ARHGAP23,
ZP3, CYP51A1, COPG2, CHGA, TGOLN2, ATP6AP1, ZPBP, COPZ2, EPS15, ZP2, RAB3C, RAB2A, ARHGAP20, SLC11A2, ARHGAP25, ARHGAP12, ARHGAP19, UGT2B17, CGB5, CGB7, CYTH1, OCA2, EEA1, HSPA8, AMPH,
CGB3, CGB8, SLC30A10, BATF2, LMAN1, RCAN1, PLA2G1B, ARHGAP22, SUPT20H, ARHGAP9, ABCA3, ARF5, PRDM11, STXBP1, CD4, AQP6, VAMP2, RAB26, MYO5A, ATP8A1, SNAP23, TMED10, SRGAP1, ARFIP1, AGAP1,
TMED2, ALB, COPZ1, ARF6, PLD1, ARHGAP6, ODAPH, STX18, DNAJC5, ARHGAP26, CCK, INS, GMIP, TFRC, RAB1A, SLC35F1, PNLIP, CSN1S1, A2M, CORO7, TFAP2A, CHGB, CANX, ICA1, TMEM190,
CDC42, STPG1, HIP1, ASAP1, CALCRL, HMGA2, TBC1D10B, CD55, CD63, RAB10, VAMP1, PAM, SPACA4, KDELR1, NAV2, SEC24A, ZNRF2, IZUMO1, CHN1, ZAN, KCNK3, SLC30A3, ESX1, ANXA1, FTL,
ARHGAP27, ST8SIA5, RAMP2, ABCA7, FTH1, ATP6V0E1, RAC2, AP1G1, PACSIN3, UMOD, MTBP, GAK, SRGAP3, ATP6V0A1, ANXA3, HLA-B, SCYL1, ZNRF1, ARHGAP21, CORO1A, PEX11B, RAB3B, NAPA, SRC, ARHGAP15,
SLC48A1, ADCY2, POMC, ATP11A, ARHGAP24, EPN1, SYT2, ARHGAP17, IGLV1-50, PSMD8, AP3B2, ARHGAP5, GSTA2, SYTL1, RHOU, ALPG, HYAL4, ALPP, ALPL, TEKT3, RAB28, PGRMC1, DHX9, SLC30A8, ANXA2,
STX3, FURIN, ARCN1, NT5E, SCAMP2, SEH1L, RAB5A, SEC31B, PIK3C3, PMEL, AAK1, SYK, STYX, NUP85, WDR72, RABEP1, GSTA3, GSTA4, ARHGAP4, HBA2, SYPL1, ZPBP2, GSTA1, SEC23A, PLCB1,
SV2A, ZG16B, GPR15, HAL, PIK3R1, INPP5B, AQP1, PROC, ADAR, PIK3R2, SLC32A1, SSR1, PRF1, ERVW-1, MAFG, STX1A, HBA1, LPO, LMAN2, PTPRN, UHMK1, NCDN, SELP, PLIN3, AP1B1,
GLB1, CST3, C4BPA, ZNF77, SYN3, LTF, ARHGAP10, PI4KA, CTSB, AZU1, FGR, MIDN, CD59, STX1B, SLC6A4, ACP3, MIA2, TEX101, STARD8, SPINK2, NUP107, HSPA4, DRD3, GALNT3, CHN2,
SCG2, RAB27B, CPLX2, MPO, M6PR, GAPVD1, DPEP3, PCSK2, AZIN1, TRAC, DPEP2, C4B, DAB2, CAPN8, KCNK9, TH, PENK, RACK1, GRK4, CAT, KLHL12, NLRX1, GSN, TLR2, TEKT1,
AHRR, MREG, PLD2, PICALM, SCARF1, ABCB11, NUP133, SLC18A3, RAB15, RASGRP3, SYT3, CEL, HCK, LDLRAP1, DHX36, RAB13, CPB1, CTSD, ITGA2, PI3, PDE4C, ENTPD1, RAB20, SNX33, ACE,
DCTN1, GCNT1, SLC9B2, HERC1, SNAPIN, IRGM, CSTA, TBC1D10A, STX2, WDR36, ST8SIA6, RACGAP1, RBBP7, AQP5, MYO7A, PRB3, UTY, TSPAN7, KRT32, SCNN1G, KRT35, KIF13A, SLC2A8, GSTM1, SLC2A12,
ARHGAP18, SIGLEC7, AP1AR, ADORA2B, MAFF, SYNRG, GCM2, CD207, CERS2, NECAP1, SYNJ1, C19orf48P, TXNDC17, LY9, ST8SIA4, DDX56, ULBP2, PDCD6IP, KRT75, PDGFB, BOLL, BCL2A1, SNX9, MAF, RAP1A,
KRT31, ADRB2, CTSH, FIG4, DNAJA2, NUP37, ARAP1, HELB, KLC2, ST6GAL1, COPG1, SEC31A, CDK13, FLNB, RDH5, MIA3, AP2S1, VWF, AP1S1, ABCA12, ITGAM, PREB, SSX2IP, RFK, NAPG,
CTSG, ARFRP1, EDF1, RD3, SERPINC1, KLC3, HPCA, AP1M1, TALDO1, ANXA6, CD1B, PPAN, PLAT, HYAL1, SOS1, TECR, KCNK6, FCGR2A, ADGRL4, GADD45A, GSAP, NAGK, HLA-DQB1, ARHGAP1, MAFB,
DBN1, DDX1, PIP5K1C, HOOK3, SMR3B, NTSR1, INPP5J, CLCN1, RAMP1, RPS13, CDK20, BAIAP2L1, PLG, RNF19A, ENTPD8, ARRB1, LAMP2, SYT6, REG1A, NTS, BTK, VEZT, CD80, CALCOCO2, ARSA,
RAB5B, VPS33B, PSMC3, PSMA1, ENTPD3, REG3A, SNX3, CPD, KRT84, PDE1A, EXT2, DPEP1, CREB3L4, GNAZ, ABCB9, RAC3, RILP, RAC1, PHB2, KCNQ1, ENGASE, VAMP7, SERPINB1, PLA2G5, ANXA11,
STX17, MAP9, PNPLA2, RAPGEF3, KLB, GJA4, NOXA1, DENND1A, USP5, BET1, HSPA9, SCFD1, UCHL3, BLOC1S6, ABAT, STOM, TRIM32, CBR1, FCN1, RGS19, SNAP25, RAMP3, ATN1, DBNL, SYN2,
PMP2, STT3A, NPS, BICD2, PIP4K2A, DVL2, RNASEH2A, CABIN1, SPINT1, TRIP11, NOXO1, GOSR2, RBSN, DNAJB6, PCLO, TAP1, TPRG1L, SELENBP1, DYSF, UGDH, NEUROG1, BPI, PLCZ1, KRT83, NDN,
RPL19, RTN1, SERPINA4, FLOT1, HLA-DRB1, ST8SIA2, PDE4B, SSR2, TFIP11, NUP153, RICTOR, OSGEP, KIF5C, GOLGA3, TAPBP, PGAM1, DMRT1, SLC25A17, RAB12, STX6, HPD, GGA3, CTSL, OCRL, DDIT3,
RAB11B, AP3B1, GLA, CYBB, SFTPC, GCDH, DRD4, CYP1A2, PROS1, TARP, FYB1, RAB43, FGF7, F3, MIP, XDH, MNT, F2, GDI2, CHKA, HLA-DMA, KTN1, GIPC1, LYST, PSEN1,
GLUL, MYO5B, CR1, PCCA, POU2F3, PTPN9, PAH, RAP1GAP, PCSK1, BOC, USE1, FUT4, CLPS, SERPINB8, SCARB2, RTKN, CLIC1, CYBA, GOPC, BLOC1S2, NDUFAB1, F2R, DNAI1, CDC16, NOD2,
C1R, PPBP, OGDH, SCAMP1, GUSB, AKAP12, ITGA2B, GRIK4, PKN1, DCSTAMP, PAEP, SERPINA5, INPP5D, BMP1, C1S, VAMP8, TMSB4X, TRH, CD68, MGAT4C, DSE, EXT1, CPA6, RAB6A, EZR,
MITF, CPLX1, SLC30A4, PLIN2, APC, PGD, CDK5R1, NPTXR, SLC20A1, GGA1, PLAUR, MRM2, EDN1, ADCY4, CLPB, CAND1, PTPA, MMRN1, ADCY7, MTA1, RER1, GCNT4, PDZK1, DNTT, ACP2,
GHRHR, PGAM2, NT5C1A, NCS1, KCNJ4, TRAF1, MRS2, P4HTM, FOXG1, PRIMA1, TNFRSF14, SREBF2, SH3GL2, SYBU, PDE4D, ADCY5, SEMG1, RCVRN, UBA1, VGF, RASD1, CD9, HAND2, TFR2, IL4R,
CD19, BICD1, NME3, MYO10, CCNE1, DNM3, FOXL2, GJA1, ESPN, IFT122, KLK1, ADCY3, PGR, BPGM, ADCY1, IFI30, COG2, NME4, HIP1R, STING1, MYO1B, CD164, ERP29, MBTPS1, SLPI,
BCS1L, PER3, ABCG4, ADCY9, KLRC3, SRI, LGALS3, IL2, TRPV4, HSPA1B, PEX3, GCNT2, STX5, TPPP, HNF1A, GAD2, GRIK1, YKT6, CD79A, SNORA29, CLINT1, TLR9, SLC25A3, APBA3, PLSCR1,
NPEPPS, ADGRL1, MMD, SCAP, SH2D1A, PCSK6, MSMB, MVP, C4A, HCFC1, SSB, DNM1, PTPRD, RHO, SLC17A7, SORL1, AMPD2, MCOLN1, KCNJ3, CKB, SEBOX, VDAC2
